Set: plasma cell
Species: Homo sapiens
Database: Harmonizome dataset TISSUES Curated Tissue Protein Expression Evidence Scores
Description: A terminally differentiated cell of the B lymphocyte lineage that produces antibodies; plasma cells are oval or round with extensive rough endoplasmic reticulum, a well-developed Golgi apparatus, and a round nucleus having a characteristic cartwheel heterochromatin pattern. (BRENDA Tissue and Enzyme Source Ontology, BTO_0000392)
Set type: tissue
Association: protein-tissue associations by integrating evidence from manual literature curation
Measurement: association by literature curation

Genes (287):
MERTK, SERPINF2, TNN, DSC2, GAA, SEBOX, TIMP1, PLXDC2, GOLM1, LIPG, PTPRF, F2, CD44, HSPG2, IGKV5-2, UGT2B10, ICAM3, SERPINA10, TGFB1, ORM2, GXYLT1, TFRC, TNXB, IGFBP3, APOM,
FLT4, CTSD, A1BG, FGFR1, SERPINF1, ITIH3, SERPINA6, SLC3A2, APOH, NTRK2, PLXND1, AFM, ITIH1, LGALS3BP, CHST7, THBS1, ADAMTS13, C4BPB, LUM, ITIH4, AOC3, ADAMDEC1, KERA, CLEC12A, TNC,
AHSG, ITGB4, ASAH1, B3GNT1, ENTPD5, KLKB1, ADGRL4, HYAL1, MBL2, CEACAM1, MDGA1, CACNA2D1, SERPINA4, VASN, CTSL, SERPINA1, CPN2, DPEP2, CPQ, F13B, SERPIND1, CWC27, CDH6, MINPP1, B2M,
PTPRG, DEFB1, GPLD1, LAMP2, BCHE, SEMA4B, ASGR2, CLEC3B, MMRN1, FAT2, ITGB1, MAN2A1, ICAM2, C3, ORM1, PTPRS, CSF1R, CPNE9, DSG2, C8B, C9, HEG1, SERPINC1, IGFALS, OPTC,
TFPI, PTPRJ, VWF, JAM2, PCYOX1, SHBG, ANGPTL6, CNDP1, CPB2, C7, LYVE1, CDHR5, PLTP, PLXNB1, IGHG3, ADGRF5, ADGRG6, DPP4, PVR, LCN2, FGA, IHH, HLA-DMB, F12, ACAN,
ITGA2B, VCAM1, SHH, PTPRZ1, MPO, IGFBP5, ROBO4, SAA4, SERPINA7, HRG, BTD, IL6ST, CFP, SUSD2, FSTL1, NEO1, AMBP, ATP13A1, C1QA, FN1, PROC, SERPINA3, PRG4, CNTN3, FGL2,
C4BPA, ACE, CD163, C5, MST1, LDLR, LCAT, PTN, ITGB3, KNG1, LAMB1, CFB, CLU, MEGF8, ITIH2, PIGR, APMAP, GUSB, CHL1, ICAM1, SOD3, ICOSLG, TASOR, NCAM1, IL1RN,
APP, CNTN4, NECTIN1, C4B, LAMP1, F13A1, C6, FAP, SIRPA, APOC4, HABP2, VNN1, ITGA1, MMRN2, CNTN2, F8, LRG1, CDH5, APOB, CSPG4, PTPRM, APCS, CFAP95, FCGBP, DBH,
ADAMTSL4, ANPEP, F5, FREM2, NIPA1, VNN2, C2, LAMA2, AGT, SERPING1, COL6A3, CETP, LEPR, PON1, RNASE4, CFI, APOF, SELL, C1RL, POSTN, FGB, KIT, SERPINA5, QSOX1, FCN2,
APOD, L1CAM, JCHAIN, C1S, ALCAM, HP, ITGB2, TF, C8A, IGHM, LPAR4, APOA2, MFAP4, HPX, TCN1, MDK, C1R, FGG, CA11, A2M, PGLYRP2, CFHR1, HYOU1, ATRN, LAMC1,
AZGP1, HGFAC, FCN3, SPARCL1, ERAP2, NRCAM, CD14, OLFM1, CP, PZP, SIRPB1, BST1, FETUB, ECM1, C2CD3, F11, PTGDS, APOL1, LILRB5, CNTN1, MARCO, IGHA2, TTR, PAMR1, ENPEP,
PROS1, CD109, ANGPTL3, C4A, PON3, TAS2R14, CDH13, RIPOR2, BCAM, MASP1, NRP1, CFH
